Organism: Homo sapiens
Source: Enrichr library Rare Diseases GeneRIF Gene Lists
Set type: genes associated with a disease
Resource: https://www.ncbi.nlm.nih.gov/gene/about-generif

Genes (9):
- NFKB1 (nuclear factor kappa B subunit 1)
- SHARPIN (SHANK associated RH domain interactor)
- DMD (dystrophin)
- IKBKG (inhibitor of nuclear factor kappa B kinase regulatory subunit gamma)
- IRF6 (interferon regulatory factor 6)
- NF2 (NF2, moesin-ezrin-radixin like (MERLIN) tumor suppressor)
- EDA (ectodysplasin A)
- CCL11 (C-C motif chemokine ligand 11)
- TRAF6 (TNF receptor associated factor 6)

Gene list: Incontinentia pigmenti
